# balance

Organism: Homo sapiens
Source: Harmonizome dataset GeneRIF Biological Term Annotations
Set type: biological term
Association: gene-biological term associations from literature-supported statements describing functions of genes
Measurement: association by literature curation

Genes (555):
GH1, INSRR, NMB, MNT, PPARD, SERPINF1, HEY2, KCNA2, ZEB2, SMAD2, PEBP1, PLAT, THBS1, SCO2, USP44, GRIA2, HSF4, CXCL10, CHRDL1, HFE, HMGA2, TNF, CFHR1, PTGDR2, SRA1,
FTO, STMN2, PROC, SOD1, CASP8, APOE, CEBPB, TGFA, LEFTY1, FRZB, ADRB2, APP, EDN1, CD6, MIR31, PRDX3, TPM1, HLA-A, IKZF1, NDC80, FGF9, LRP5, PROS1, PTGDR, CD19,
OTUD7B, MIR145, SP7, TIGIT, FHIT, TNFSF18, GPD1L, MAP3K7, PPP2R5A, GSTT1, BOK, TAF6L, EDIL3, SPI1, LTB4R2, TNFAIP3, PRKAB1, HSF2, NPY, RBPJ, S100A9, CFL1, AURKA, SMAD4, FCGR2B,
MCL1, PON1, IL18BP, SERPINB5, HTRA1, TRIM39, VEGFD, TNFAIP6, ANPEP, PPY, HSPB1, DIABLO, KISS1, CDH23, XAF1, IFNA1, PRMT1, PIDD1, SNCA, PRSS1, MYH9, MSRB1, UCHL1, AR, CCL5,
TP53, GHRL, MAPT, UQCC1, ANGPT1, XPA, PIK3CA, JPT1, TP53BP1, SIRT3, CD40, GALE, FTMT, MMP9, CD5, PIM1, IGF1, IGF1R, DCTPP1, TCEA1, PPM1D, CERK, SLC6A4, ICOSLG, SPINK1,
DIO1, MAP2K3, XBP1, ROCK1, CARD16, BGLAP, SCN5A, SHC1, CDX2, EDNRA, TIAM1, ADCY8, VEGFC, MIR199A2, BIRC7, PFKFB4, SOD2, CD40LG, ETV4, DAP3, SLC12A2, AICDA, NRG1, F3, DYRK1A,
MMP14, TGFBR1, CTNND1, TERT, HMOX1, PPARA, C19orf33, TIMP3, NR1H4, NTRK1, HDAC6, BAG4, DCN, VWF, IL15, IFNGR1, PTPN6, UCP1, MAP3K1, TLR9, TIMP1, RHOA, SFTPD, TIMP2, CSPG4,
CTSS, NTRK2, TNFSF11, AQP2, MIF, IL1RN, CYP21A2, AQP8, SRXN1, PTPN22, PRKCA, ABR, BCL2L11, ZNF146, SLC11A1, KDM1A, VCAN, ETV6, HOXB4, SPARC, PVR, RELA, ZFYVE27, CYP4F3, SERPINE2,
CRP, MIR205, ATM, MCHR2, CACNA1C, ABCG2, APOBEC3G, HMGB1, FIZ1, NANOG, LTBR, AQP4, PLP1, TRAT1, IL17A, IL2RG, HTRA2, CCNL1, HDAC9, CRELD2, IL1B, SP3, HP, HEY1, DISC1,
NCR1, CPB2, EDNRB, NCR2, AIFM1, AKT1, PTEN, NFKBIA, CXCR4, MAPK1, ASS1, GCLC, CFHR3, BDNF, JUN, BECN1, KAT2B, EID1, NOTCH4, HLX, NOL3, NOTCH2, H2AX, PCID2, LEP,
AGTR1, KLRK1, FOXD3, PEA15, AKR1A1, IL2RA, ATXN1, SRC, PMAIP1, MIR17, BMP2, PTK2, IL10, ATP5F1A, NMU, MTOR, BMP7, ZFX, PRNP, PRDM1, SFTPA1, ZAP70, PLIN1, HGF, CCNT1,
CD28, ABCC8, TRAF6, ZBTB16, MMS19, MFF, IL6R, FADD, CCN3, NAA10, ITPR1, ACVRL1, TGFB1, ANXA6, MIR199A1, GNRH1, NOS3, LILRB1, RCHY1, STAT6, MARCHF5, ANGPT2, FASLG, PRKAR1A, SLU7,
MMP3, MMP2, SRSF1, ALCAM, FGF23, TFRC, SOCS3, MMP8, BRCA2, DNAJC3, MMP1, CCKAR, USP11, GPX1, TPX2, LNPK, PDLIM7, SMAD1, IL18, IRF4, STAT3, CTBP1, BAX, MIR22, SOD3,
NFE2L2, S100A8, SOX9, MDM2, EGFR, CCR5, CSNK2A1, NR4A3, CDK9, MFN2, CDH1, PARG, PPARG, AGTR2, ADORA1, MAPK14, IL12B, PHLDA2, IDH2, H3C1, HIF1A, CRH, CD200R1, MIR637, MPRIP,
CD274, MAOA, LEFTY2, DDAH1, MALT1, CAMP, TXNRD2, INPPL1, RASSF1, RETN, BCL2L1, TTN, RIPK2, NDRG2, ACE2, SNRNP70, CDKN2B, KLK7, LIN28A, TRAP1, ATP5F1B, CFH, GATA3, GSTP1, LEPQTL1,
CDK2, HBA2, ITGAE, CD70, HPN, RAB15, YY1, EBI3, SMAD7, FAS, GLI1, TRAF4, KRAS, MGMT, IL1A, DKK1, FASTKD3, HRAS, TLR2, IL6, NFKB1, DRD2, SELENOK, GZMB, TRAF3,
DPP4, GRK4, CYP19A1, IDO1, CDK6, MARK4, CHRNA7, PRDX2, SHH, RAD51, GABBR1, MYLK, EPHX1, BMP4, SERPINA1, BIRC5, PER3, TERF2IP, KATNAL1, RAC1, APLN, PDK1, MIR302A, ELF4, SERPINB2,
ACVR1C, TRAF2, TLR4, TGFBR2, AGRP, CDH13, G6PD, PPIP5K2, TMPRSS6, FOXO3, SMAD5, NGF, DNM1L, SERPINA5, CTF1, GDF3, DAB2, RIPK3, PYY, SOST, F2, AQP7, ADCYAP1, TFPI, SLC12A1,
MAP3K5, NMRAL1, PTPRK, RUNX1, CFTR, DHFR, CCNE1, FXN, NGFR, PSME3, TNFRSF11B, NELL1, TNFRSF8, LCP2, APOA4, KLRD1, NOX4, MYC, FLNA, IL4, ADORA2A, AGER, POLM, FOXP3, CDKN2A,
F2RL1, GRIN2A, ZFYVE9, PRKAA1, CTNNB1, CENPA, GCG, PML, RBBP8, SOX2, NPPB, SMAD3, C1QTNF4, AVP, IL6ST, MTHFR, RHOC, OXT, IDS, CDKN1A, PFKFB3, PARP1, KLF4, TNFSF12, CD226,
DICER1, CAST, VPS39, MMP13, NOTCH3, MIR203A, PTH, IL4R, NCF4, MLF1, KCNJ6, RECQL, TBX21, PLCB1, NOTCH1, GSTM1, MET, ESR1, POMC, TWIST1, TCF3, PF4, MAGEA3, SPDYA, BCL2,
SPX, IGF2R, CA13, AKR1B1, OSM, TGIF1, CCN2, SLC6A5, KLK5, DAB2IP, VEGFA, ANXA1, DIAPH1, ADIPOQ, TRPM6, SIRT1, SPHK1, CHEK2, MAPK3, TNFRSF1A, MC4R, KLRC1, PDGFB, MAP2K6, S1PR2,
RHOD, NKX2-1, AKT2, FCGR2C, PPARGC1B
